papillary transitional carcinoma
Homo sapiens, Harmonizome dataset DISEASES Text-mining Gene-Disease Association Evidence Scores

A transitional cell carcinoma that has several papillary fronds with central fibrovascular core lined by transitional type epithelium. (Human Disease Ontology, DOID_4012)

Set type: disease
Association: gene-disease associations from automated text-mining of biomedical literature
Measurement: association by text-mining

Genes (20):
- OTOA (otoancorin)
- KRT20 (keratin 20)
- ZNF77 (zinc finger protein 77)
- TP53 (tumor protein p53)
- TICAM2 (TIR domain containing adaptor molecule 2)
- ENO2 (enolase 2)
- CDH1 (cadherin 1)
- DCXR (dicarbonyl and L-xylulose reductase)
- KRT7 (keratin 7)
- SYP (synaptophysin)
- LYZ (lysozyme)
- KRT14 (keratin 14)
- CD68 (CD68 molecule)
- LTA (lymphotoxin alpha)
- FGFR3 (fibroblast growth factor receptor 3)
- KRT5 (keratin 5)
- ZNF135 (zinc finger protein 135)
- PDGFRA (platelet derived growth factor receptor alpha)
- FUT4 (fucosyltransferase 4)
- IGF2 (insulin like growth factor 2)
